microRNA set: GO0032849 positive regulation of cellular ph reduction
Species: Mus musculus
Database: miEAA, miRWalk GO mature

microRNAs (2):
- mmu-miR-181a-5p
- mmu-let-7b-5p
